Relations of Homo sapiens NMU in MSigDB transcription factor motif sets, through Pathway Commons

NMU has its expression controlled by GFI1; HMGA1; MSX1.